Transcription factor: ZNF618 (zinc finger protein 618)
Species: Homo sapiens
Database: ChEA3 tissue library, fibroblast
Content: genes co-expressed with the factor in samples of this tissue

Co-expressed genes (300):
KMT2D, SRCAP, TRRAP, EP300, SRRM2, CREBBP, SP1, LARP1, POM121C, PLEKHG2, RERE, POM121, ATP2A2, POLR2A, HCFC1, CBL, ATN1, PATL1, PRR12, NLGN2, BCL9L, PCGF2, CTNND1, NCOR2, SEC16A,
ATXN2L, HNRNPUL1, SYNGAP1, TTYH3, SETD5, ZMIZ2, KIRREL1, PBX2, MTCL2, ARID1A, WNK1, KMT2B, CDC42BPB, MARK4, DAB2IP, SUPT6H, HTT, MED12, DVL3, ACIN1, MGRN1, SMARCD1, WASF2, CDK12, NUP214,
SELENON, CIC, PRRC2A, TAB2, RAI1, KDM2A, FOXP4, ATXN1L, PDPR, FBRSL1, RPTOR, MIDN, SLC41A1, MAML1, ANKRD52, AFF1, SMG7, IQSEC1, MAP4, ARHGEF11, HNRNPUL2, SKI, TCF3, SF3A1, PLCG1,
AGRN, CARM1, SYMPK, MAPKAPK2, EXTL3, PRPF8, ZMIZ1, GNA12, SF1, SNRNP200, CUX1, NACC1, LLGL1, PCNX3, DNM2, ARAP3, ZNF592, BRD4, KHSRP, PRRC2C, SMARCA4, PCBP2, ACTN4, CPSF7, MLXIP,
TP53BP2, KDM6B, EPB41L1, CLSTN1, PABPC1, CCNK, AGPAT3, BRPF3, TNPO2, GPR107, RGP1, STAT5B, HUWE1, SPINDOC, UBR4, GATAD2A, DAG1, SRF, SAMD4B, ABL1, SH3PXD2B, APP, DLG5, GSK3B, MYO9B,
ASXL2, POGZ, UBP1, ADAR, ANKRD11, CMIP, GGA3, SSBP3, KSR1, MSL1, USP36, CSNK1D, MECP2, ZNF865, KIAA1549, MLLT6, ATP11A, HIVEP1, MEGF8, ABCC1, MARK2, BCL9, MYADM, ZNF532, RP11-578F21.2,
MEF2D, GSE1, MACF1, ZC3H7B, RNF213, DLG4, SREBF2, ZSWIM4, WIZ, CHAMP1, ARHGAP35, EPN1, HNRNPA3, FBXL7, PRRC2B, BCAR1, PXDN, PACS1, ZSWIM6, ZNF609, GCN1, AP2B1, GNB1, PTBP1, MYH9,
PFKFB3, ZNF687, TANC2, REPIN1, UBE4B, CNOT3, SOX12, PLXNA1, ARHGEF17, XPO7, INPPL1, CTDSP2, TBC1D16, GANAB, SREBF1, MRTFA, CNOT1, PDPK1, BAHCC1, CLSTN3, PTPRF, CLASP1, UBAP2L, NDUFB4P3, TMEM94,
TLN1, VAV2, PEAK1, ILF3, NHSL3, MYH10, NFIC, LASP1, YLPM1, CDH24, MYO18A, NCBP3, CASC3, CTDNEP1, ATP1A1, RAVER1, SYDE1, TNRC18, NCK2, RPL28, RAPGEF1, ZNF512B, TECPR2, UBE2R2, IGF2R,
NAV1, SLC9A1, NR2C2, B4GALT5, RFX7, PRKACA, TEAD2, TBL1X, GATAD2B, LDB1, ATXN7L3, ZNF384, AKT2, SPEN, POLR1A, RBM15B, MAP4K4, MPRIP, RTEL1-TNFRSF6B, AL357140.1, LENG8, LIMK1, FBRS, DNAJB5, MED1,
MED14, SLC6A8, GGA2, DCHS1, CHD3, CDK11B, ZFAND3, ERF, NEO1, EIF4G3, MICAL3, HNRNPUL2-BSCL2, SIPA1L3, FMNL3, SLC6A6, SYVN1, SIPA1L1, ACACA, PPRC1, UBN1, PPARD, ZDHHC8, ZBTB12, PTK7, WDR26,
RBPMS, GSK3A, RP11-10I6.2, ERC1, GTF2I, RAB11FIP3, MED13L, MNT, MTA1, SMCR8, CHD4, VCL, BAZ2A, NCOA6, CHERP, GPR161, ABR, C15orf62, FLNA, MDC1, WDTC1, TMEM127, FGFR1, HNRNPD, CRAMP1
